Organism: Danio rerio
Source: Gene Ontology annotations
Aspect: biological process
Evidence codes: IBA biological aspect of ancestor

Genes annotated directly: involved in, IBA (4):
exosc10, exosc2, exosc9, zcchc7

GO term: nuclear polyadenylation-dependent rRNA catabolic process
The chemical reactions and pathways occurring in the nucleus and resulting in the breakdown of a ribosomal RNA (rRNA) molecule, including RNA fragments released as part of processing the primary transcript into multiple mature rRNA species, initiated by the enzymatic addition of a sequence of adenylyl residues (polyadenylation) at the 3' end the target rRNA.
Identifier: GO:0071035
Parent terms: is a nuclear RNA surveillance
